homeostasis of number of cells (GO:0048872)
Drosophila melanogaster, FlyEnrichr library GO Biological Process 2018

Set type: genes annotated to a Gene Ontology biological process

Genes (29):
- esg (escargot)
- Atac2 (Ada2a-containing complex component 2)
- Burs (Bursicon)
- Pi3K92E (Phosphatidylinositol 3-kinase 92E)
- Pvr (PDGF- and VEGF-receptor related)
- GATAe (GATAe)
- Madm (MLF1-adaptor molecule)
- N (Notch)
- bun (bunched)
- sip3 (septin interacting protein 3)
- upd3 (unpaired 3)
- Sara (Smad anchor for receptor activation)
- Xbp1 (X box binding protein-1)
- SERCA (Sarco/endoplasmic reticulum Ca(2+)-ATPase)
- rk (rickets)
- Cat (Catalase)
- Src42A (Src oncogene at 42A)
- brm (brahma)
- cnc (cap-n-collar)
- Tao (Tao)
- Hsc70-3 (Heat shock protein 70 cognate 3)
- upd1 (unpaired 1)
- H (Hairless)
- InR (Insulin-like receptor)
- Gtpx (Glutathione peroxidase homolog with thioredoxin peroxidase activity)
- hep (hemipterous)
- Tsc1 (Tsc1)
- pie (pineapple eye)
- Ras85D (Ras oncogene at 85D)
